GO term: regulation of translation
Species: Gallus gallus
Database: Gene Ontology annotations
Description: Any process that modulates the frequency, rate or extent of the chemical reactions and pathways resulting in the formation of proteins by the translation of mRNA or circRNA.
Identifier: GO:0006417
Synonyms: regulation of protein anabolism; regulation of protein biosynthesis; regulation of protein formation; regulation of protein synthesis
Parent terms: is a post-transcriptional regulation of gene expression; is a regulation of protein metabolic process
Regulates: regulates translation
Child terms with annotated genes: regulation of translational initiation (51); regulation of translational elongation (6); regulation of translational termination (4); translational readthrough (6); translational attenuation (1); negative regulation of translation (77); regulation of translation in response to stress (7); positive regulation of translation (75); regulation of mitochondrial translation (15); circadian regulation of translation (1); regulation of translation at synapse (3); regulation of cytoplasmic translation (32)
Aspect: biological process
Evidence codes: IBA biological aspect of ancestor; IEA electronic annotation; ISS sequence or structural similarity

Genes annotated directly (3):
- EIF2A (eukaryotic translation initiation factor 2A): involved in, ISS
- GTDC1 (glycosyltransferase like domain containing 1): involved in, IBA; IEA; ISS
- METTL18 (methyltransferase like 18): involved in, IBA; IEA

Genes annotated directly: involved in, IEA (19):
NAT10 A0A8V1AAM1 FMR1 DUS3L RPL10L CPEB2 CPEB1 NANOS1 FXR1 CPEB3 MAPKAPK5 NANOS3 NOLC1 BOLL CPEB4 NEURL1 ALKBH5 A0A8V0YNK0 GEMIN5

Genes annotated directly: involved in, IBA (5):
MRPL1, MSI1, CYFIP1, GCN1, PUM3

Further genes annotated to more specific terms (156):
RBM24, PIWIL1, ZFP36L2, ALKBH3, USP16, RPS6KB1, ZAR1, EIF2AK2, EIF4E2, RPUSD3, EIF2B3, OGT, TRIM71, QKI, LARP1B, A0A8V0X0N6, BZW1, IGF2BP1, SECISBP2, LRPPRC, SESN2, EIF2AK1, TYMS, HNRNPU, IREB2,
MTOR, PRRC2B, PCIF1, GSPT2, MTG2, SH3BGRL, EIF1, FAM129A, LARP1, NSUN3, SERBP1, GRB7, SRP9, TRNAU1AP, EIF2AK4, PUS7, YTHDF3, PLXNB2, KHDRBS1, GUF1, LSM14A, EIF4ENIF1, ERBB2, MTG1, RIDA,
NFAT5, DNAJC3, PRRC2C, EIF3K, EIF5B, AGO3, RPL5, UPF3A, EEFSEC, HNRNPD, EIF4G2, C8orf88, PARP16, RPUSD4, FAM46B, AGO1, EIF2B4, EPRS, PATL2, EIF6, EIF4EBP1, NSUN5, SMYD5, GIGYF2, YBX1,
SECISBP2L, CSDE1, OGFOD1, PATL1, EIF4G1, NCBP1, THBS1, DAZL, DAPK1, FASTKD3, AGO4, EIF3B, DAP, CALR, UNK, JMJD4, MPV17L2, PURA, PLD1, EIF2B2, METTL3, SAMD4A, PKLR, PAIP2B, ZCCHC4,
LIMD1, CTIF, CELF2, DDX6, TRAP1, MIF4GD, LOC101750560, AGO2, WTIP, RPS6KB2, P83145, UPF1, HABP4, PRR16, RPS27L, TPR, ALKBH1, CNBP, PAIP1, NCK1, RNF139, SLC6A6, IGFBP5, DHX36, CNOT1,
UHMK1, LARP4B, RNASE6, TRUB2, ZAR1L, CNOT10, YTHDF2, PRKDC, EIF4EBP2, SEPSECS, EIF2B1, SSB, GAPDH, SARS1, MALSU1, EIF2S1, RACK1, HELZ, NMNAT2, UPF3B, EIF2B5, LIN28A, EIF2AK3, COA3, SHMT1,
EN2, IMPACT, PKP1, BZW2, TNRC6A, DHX29
